Organism: Mus musculus
Source: Mouse Genome Informatics, Mammalian Phenotype annotations of single-gene genotypes

Genes whose perturbation gives this phenotype (5):
- Spaca4 (sperm acrosome associated 4): Spaca4<em2Pauli>/Spaca4<em2Pauli> PMID:34556579; Spaca4<em1Pauli>/Spaca4<em2Pauli> PMID:34556579
- Acrbp (proacrosin binding protein): Acrbp<tm1Tba>/Acrbp<tm1Tba> PMID:27303034
- Glipr1l1 (GLI pathogenesis-related 1 like 1): Glipr1l1<em1Mkob>/Glipr1l1<em1Mkob> PMID:31672133
- Cst8 (cystatin 8 (cystatin-related epididymal spermatogenic)): Cst8<tm1Itl>/Cst8<tm1Itl> PMID:20811015
- Spem2 (SPEM family member 2): Spem2<em1Smoc>/Spem2<em1Smoc> PMID:38421455

Further genes annotated to more specific terms (5):
Tmem95 Sofu1 Fer1l5 Spaca6 Frey1

Phenotype: abnormal sperm-egg fusion
any anomaly in the binding and fusion of a sperm with the plasma membrane of the oocyte during the process of fertilization
Identifier: MP:0031009
Synonyms: abnormal fusion of sperm to egg plasma membrane; abnormal sperm-oocyte fusion
Parent terms: is a abnormal fertilization
Child terms with annotated genes: failure of sperm-egg fusion (5)
